Regulator: Trim32 (tripartite motif-containing 32)
Species: Mus musculus
Database: RegNetwork

Targets (9):
- Ago1 (argonaute RISC catalytic subunit 1)
- Myc (Myc proto-oncogene, bHLH transcription factor)
- Pias1 (protein inhibitor of activated STAT 1)
- Pias2 (protein inhibitor of activated STAT 2)
- Pias4 (protein inhibitor of activated STAT 4)
- Trim32 (tripartite motif-containing 32)
- Ywhab (tyrosine 3-monooxygenase/tryptophan 5-monooxygenase activation protein, beta polypeptide)
- Ywhae (tyrosine 3-monooxygenase/tryptophan 5-monooxygenase activation protein, epsilon polypeptide)
- Ywhaq (tyrosine 3-monooxygenase/tryptophan 5-monooxygenase activation protein theta)
